# nucleic acid phosphodiester bond hydrolysis

Organism: Homo sapiens
Source: Harmonizome dataset GO Biological Process Annotations 2023
Set type: biological process
Association: gene-biological process associations from curated gene annotations
Measurement: association by literature curation

The nucleic acid metabolic process in which the phosphodiester bonds between nucleotides are cleaved by hydrolysis. (Gene Ontology, GO_0090305)

Genes (27):
- ANKLE1 (ankyrin repeat and LEM domain containing 1)
- ZC3H12A (zinc finger CCCH-type containing 12A)
- PNRC2 (proline rich nuclear receptor coactivator 2)
- PDE12 (phosphodiesterase 12)
- EDC4 (enhancer of mRNA decapping 4)
- ANG (angiogenin)
- TOP6BL (TOP6B like initiator of meiotic double strand breaks)
- RAD50 (RAD50 double strand break repair protein)
- DDX1 (DEAD-box helicase 1)
- DCP1B (decapping mRNA 1B)
- MRE11 (MRE11 double strand break repair nuclease)
- MEI4 (meiotic double-stranded break formation protein 4)
- DICER1 (dicer 1, ribonuclease III)
- SPO11 (SPO11 initiator of meiotic double strand breaks)
- ENPP1 (ectonucleotide pyrophosphatase/phosphodiesterase 1)
- DXO (decapping exoribonuclease)
- EXD2 (exonuclease 3'-5' domain containing 2)
- DNA2 (DNA replication helicase/nuclease 2)
- IHO1 (interactor of HORMAD1 1)
- FEN1 (flap structure-specific endonuclease 1)
- EDC3 (enhancer of mRNA decapping 3)
- RNASE2 (ribonuclease A family member 2)
- RNASE1 (ribonuclease A family member 1, pancreatic)
- DCP1A (decapping mRNA 1A)
- RNASE6 (ribonuclease A family member 6)
- HORMAD1 (HORMA domain containing 1)
- SETMAR (SET and mariner transposase domain methyltransferase)

Link: http://amigo.geneontology.org/amigo/term/GO_0090305
